# propionyl-CoA carboxylase activity

Organism: Macaca mulatta
Source: Gene Ontology annotations
Aspect: molecular function
Evidence codes: IBA biological aspect of ancestor; IEA electronic annotation

Catalysis of the reaction: ATP + propanoyl-CoA + HCO3- = ADP + phosphate + (S)-methylmalonyl-CoA.

Genes annotated directly (2):
- PCCA (propionyl-CoA carboxylase subunit alpha): enables, IEA; IBA
- PCCB (propionyl-CoA carboxylase subunit beta): enables, IBA; IEA

Identifier: GO:0004658
Parent terms: is a CoA carboxylase activity
